Set: PMC10215262__F2
Species: Homo sapiens
Database: Harmonizome dataset PFOCR Pathway Figure Associations 2024
Description: Studies related to the role of the Wnt/Beta-catenin signaling pathway in Acute Myeloid Leukemia (Pathway Figure Optical Character Recognition, )
Study: PMC10215262
Link: https://pfocr.wikipathways.org/figures/PMC10215262__F2.html
Set type: pathway
Association: protein-pathway associations extracted from figures in published literature
Measurement: association by literature curation

Genes (10):
DKK1 FOXM1 FZD4 KMT2A RUNX3 SOX17 WIF1 WNT1 WNT10B WNT2B
